NHEK
Homo sapiens, Harmonizome dataset Roadmap Epigenomics Cell and Tissue Gene Expression Profiles

Set type: cell type or tissue
Association: gene-cell type or tissue associations by differential expression of gene across cell types and tissues
Measurement: gene expression by RNA-seq

High expression (659):
UBA6, CFAP251, DUSP11, STAMBP, PPP4R1, EXT2, TRAPPC3, AP1S1, YKT6, RIGI, PTHLH, TXNDC17, TUFT1, TRIP4, HAS3, C1orf74, PYGL, NDFIP2, BTBD10, THBS2, IL20RB, OCIAD2, CAP1, KIF13A, UBE3C,
APTX, SLC31A2, IPPK, ALG1L1P, MEAK7, PI4K2A, STON2, PHLDB2, CRK, TIGAR, RAB18, S100A2, PEX11B, CPNE3, DLG1, PCYT1A, MYCBPAP, ANXA2, LIMA1, PIP4K2C, EXOC6B, ADK, TMBIM1, FANK1, INO80C,
PANX1, DUSP14, ADIPOR1, UCHL3, NSDHL, DSE, KCNJ5-AS1, DYNLT2B, BBS7, SYPL1, LYPD3, COL17A1, HSF2BP, ERCC6, RTTN, ATP10D, RABGEF1, METTL8, ZDHHC3, CAPG, BLZF1, GEMIN8, BNIPL, ARPC2, GPSM2,
ZNF561, HOMEZ, REXO2, STYXL1, IFIT1, PIGN, LUZP1, PTGFRN, DEGS1, C2CD2, VEZT, ADRB2, HARS2, ORMDL2, CACUL1, LAMA3, VAMP3, POP1, RAB22A, DPCD, NOL6, NEDD8, PEX3, GPN1, F3,
EIF5AL1, ZNF812P, TBC1D2, JUP, GM2A, STX6, TMEM154, PRNP, DCBLD2, CLOCK, GALNT6, CLDN1, TRPV3, RPP38, ELAC2, HERC6, BTBD7, UBA3, ALDH1A3, THOC3, VPS4B, RNF217, S100A16, WDR47, ACER3,
PRORP, HACD2, CAV1, ITGA6, ZNF860, FGD6, AHNAK2, TSPAN17, IRF6, PGBD3, POLH, SPTLC1, FBXW10, DST, ZFYVE9, FERMT1, SLC20A1, IFI27, PSMD2, CCND2, HMOX2, EIF2AK4, GANC, GID4, SLC20A2,
CYP27B1, EI24, TTC4, ZSCAN31, APP, PRKAG1, ANKEF1, FBXO28, PLB1, SLC22A15, NEDD8-MDP1, GTF2F2, SUGCT, FAF2, PDCD6, YIPF1, DUS2, ITGB6, CYB5R1, TRAF3IP2, OAT, FAR1, ITGA2, TRIM21, IL1RAP,
ETHE1, TRIM16, C2orf66, ENTPD3, MARK3, IQGAP1, CCDC51, UBAC2, PERP, NEK11, MYH15, PUDP, CTDSPL, NIT2, ODC1, PWP1, BLCAP, POP5, LAMB3, AHCYL2, PORCN, EIF2AK2, PPIAL4G, CD9, ADORA2B,
BPGM, MST1R, TMEM14C, DNAI4, ATP2C1, RIOX2, STPG1, FZD6, SPATA22, SOX15, NDRG3, SDC1, RBM45, BCAP31, MANBAL, EVI5, CRYZ, BFAR, SS18, SH2D5, ZDHHC5, HARS1, ABCA1, PAFAH1B2, TAF13,
PEX13, ISG15, POLR1C, ZNF365, MOB3C, PWP2, SLC2A1, NME7, SLC38A5, ZFYVE21, SMURF2, ZNF185, MYO1B, BAK1, PTK6, TMOD3, SDHC, IFI6, OAS3, DUSP7, OXSR1, ANXA3, SH3TC2, FBXW10B, CSNK1G1,
TGFA, FGGY, ELP1, FLAD1, LANCL3, GSDME, UBAP1, MX1, REEP3, RBBP8, TTC12, ELL3, METTL13, MAPKAP1, FGF11, CTSC, SEC14L2, HDAC3, STAT1, SNX12, XPNPEP3, RTKN, PEX7, ARTN, TTPAL,
CDC37, RAB38, MTFMT, CMTR2, TGM1, ADAMTS1, ZNF284, EXOC2, PIGG, FBXW2, NUMB, SUMF1, SFN, CFAP58, ANO6, LRRC8E, TARS2, GCLC, RNF141, RIN2, ETV3, IFFO2, PKM, DHX32, AP1S3,
DNM1L, LNX2, MICAL2, YARS2, TMEM45A, GNG12, KLHL18, RAP2B, TPD52L2, PGM2, TIMM23B, NOP10, DHRS1, ZNF562, GPR180, DDX60, ACOT9, ERCC1, TM7SF3, PLRG1, PLS3, RAB3D, UBE2Z, GSTO2, PLAU,
DLK2, PDP1, CAPN14, TSPAN1, PAQR7, TRIM6-TRIM34, WDR44, SLC35F2, AMIGO2, TRIM34, TXNDC9, STARD5, KANK1, ATP6V1E1, RNF25, KCTD11, DENND2C, PNPLA4, WDR11, EFNB1, ITGB4, CSNK1A1, OSBPL10, TFCP2L1, NARS1,
AJUBA, RDH11, APEH, ZSCAN32, PNPO, PINX1, SLFN5, ZNF343, LPXN, SLC2A9, CHMP3, TTC8, TEX2, ZMYM1, TASP1, GFM2, EXPH5, PDSS1, OAS2, PLK2, UPP1, ZNF304, KCNJ15, RSU1, SDF2,
ATP6V0E1, MFAP3, MYO1E, AKNAD1, MR1, TES, AHCY, ITGA3, MSMO1, NUBPL, PARP9, CAV2, LDAF1, PPM1J, CLP1, ZNF585B, ELOVL1, DYNC1I2, GPATCH2, POLR3B, WDR77, LPCAT2, UEVLD, LIPA, IL18,
MTF1, KLC3, EDARADD, HEATR3, HDAC9, UBC, ACOT7, RTCB, UAP1, FERRY3, MLF2, TMCC1, MAEA, IFIT3, MREG, CD59, FLNB, KRT10, PSMD5, MED31, LIG4, DIPK1A, DUOXA1, C14orf119, NLRP2,
CIAPIN1, PLA2G4A, GGACT, KCNK6, LGALSL, INPP4B, PLCD4, PIP5K1A, SLC22A14, MBOAT2, ZCCHC17, RYK, RCOR1, MUL1, ZNF658, INHBA, DCAF4, TUBA4A, ERO1A, ACSF2, ARPC5L, ST6GALNAC2, ALDH4A1, C3orf52, TSACC,
LRRC42, RER1, CA12, LDLR, XPNPEP1, MRRF, CLMB, ZNF410, ASAP2, ENTPD7, ALS2, FRMD4B, FARSB, CAMSAP2, GALNT18, MEMO1, FDPS, TRAK1, MYL12B, LANCL1, ACLY, SAXO2, SPTLC2, LRRC8D, FKBP1C,
FPGT, ARMH3, KRABD1, DHRS7B, EPN3, CCT3, GAPDH, MAP2K4, SLC26A7, FKBP1A, MKNK1, SEC22A, GTF2H3, RAP1GDS1, PTRH2, ADAM15, PPIA, CAB39, GSS, DNAJC5, MPHOSPH6, IGSF3, ACTR10, BCAR3, SEC23B,
ZNF57, PTGS2, TRIM35, SMARCAL1, SPRTN, TM2D1, RAB5B, MTMR1, PDP2, CRYBB2, TPST1, TRAPPC11, HTR7, ANTXR2, KDM1B, FSIP1, KATNA1, EIF3D, COG5, PRPF4, NT5DC3, POLR1B, CDH3, PLEKHA1, DKK3,
CAPN2, PROCR, PARN, CTNNB1, TMEM79, RASAL2, CLN5, SENP8, B3GNT5, UTP25, ADAM8, ATG5, RHOD, COX6B2, TGFBR2, TMEM50A, REEP5, RP2, RNF8, EIF3I, SLC37A2, FARS2, NSUN2, PSMD13, TMEM267,
SRD5A1, TINF2, DDX31, FAT1, FDFT1, RIC8A, ABRAXAS2, FRMD6, AASDH, PNP, SIRAL1, PAK6, KCTD10, CDCP1, TMEM33, DCTN5, TMEM41B, ENOX2, MET, OAS1, SLC37A3, CTTN, UMPS, RUVBL1, AFAP1L2,
GTF2H5, TAF9, PITPNB, TIMMDC1, BICD2, MED20, DPP3, DUOX1, GALNT14, TNFRSF10B, LYPD5, MICA, ATP6V1C1, DQX1, RBMS2, HFE, PREP, PPIP5K1, C4orf33, FBXL4, ADPRS, EXD2, GNG10, AAGAB, MYCBP,
ZMPSTE24, JKAMP, NFE2L2, GBP3, IVNS1ABP, F2RL1, ZNF585A, RAB10, NOP2, NIPAL1, OSBPL3, HDAC1, AMOTL1, SEMA4F, HAPSTR1, ZNF549, SKIC8, BPNT1, SNX6, HSPA4L, TCP11L1, TPRG1L, FTSJ3, LAMP2, WDR20,
PSMB7, C11orf91, BAP1, GNAI3, CBR1, IFT46, TAF5L, DGKH, S100A11, TLR3, SPHK1, GSK3B, TPMT, METAP1, LRRC69, DNAI3, TACSTD2, SNX33, PDCD11, WDR91, KIF16B, ARF3, TNFAIP1, ISM1, TRIM32,
FAM167A, ANKRD13A, BMAL2, ANKRD27, CDK6, STK3, SENP3, SAMD9, RRN3

Low expression (644):
ACAA2, EFHD1, ADAMTS10, PKN1, FGFR1, LIMS2, RBPMS2, RNF157, LAMC3, CTBP1-DT, USP11, TMOD1, SEPTIN1, C6orf52, ABCA3, SNAI3, PTP4A3, FLOT1, PRRT2, DRD4, SSC5D, ARHGEF25, HEYL, PLEKHB1, SNAI1,
SLC2A10, FXYD6, BATF3, PRKAR2B, DLL4, KCNQ4, CENPV, NRXN2, VASH1, ASPSCR1, EPDR1, ZMIZ1, CARNS1, ITGA11, ABCB4, GYPC, WDR24, CCDC181, SAMD14, MSMP, BAIAP3, LRRC4B, PLXND1, TULP2, TNRC6C,
BLMH, ADGRA2, YPEL1, JADE1, GRIN2C, PDK4, ZNF764, RGL3, AEBP1, SLC35F1, AKNA, ZNF469, SLC9A8, GFER, SVIP, NRN1L, EMILIN1, CHST1, C1orf56, CHDH, PPP2R3C, MCF2L, MAP2K5, PALM3, CXXC5,
BRPF3, SCARF2, TAF6, FAM120AOS, INAFM1, IRF2BP1, SLAIN1, ULK1, ZNF592, ARHGAP17, ZNF362, POU6F1, C3orf70, ZMIZ2, DGKD, EMILIN2, CNNM3, VAMP2, BCAN, ATP1B2, PIH1D1, MGRN1, KSR1, DLGAP1, ASRGL1,
SLX1A, MYO15B, ACTMAP, SP2, KCNQ1, ZEB2, NBEA, ZBED3, ALPL, MBD6, FNBP1, CAND2, MXRA8, BRD4, CLASRP, MAZ, FAM193A, PTPRN2, ITGA7, CHKA, HDAC5, EBF4, RARA, STK40, NCOA1,
TMEM71, ZNF580, SFT2D3, HHEX, GUSB, SLC12A7, PODXL, SETD1B, PATZ1, KCNE3, PCED1A, THEM6, IQSEC1, C22orf46P, PDGFRB, RERE, REPIN1, ARHGAP33, B3GNT7, PELI2, COL6A2, F8A1, PCCA, ACTN2, TPRN,
HIF3A, R3HDM2, SLX1B, SETD1A, CABP7, EIF1B, RNF208, PPP1R9A, CYFIP2, C8orf82, PCIF1, SLC26A10P, ATP5MC2, CDO1, HIRIP3, NOL4L, CCR10, ZCCHC3, LRRC75A, IQCN, TIMP2, FILIP1, KIAA1614, TAF1C, C17orf100,
MECP2, PDE9A, GIGYF1, TAF4, CABIN1, ATN1, CARD8, COLGALT2, H1-10, GAB2, ID2, PHF10, DCHS1, BICRA, SAMD1, HLX, LRCH4, PEX39, FIZ1, DNMT3A, ZNF660, PHF1, SCCPDH, DOT1L, CNRIP1,
P4HTM, GPR137, HCFC1, BEND5, JUND, CHST14, POM121C, CDKN1B, PNMT, SPHK2, FMNL3, GALNT16, RNF166, SYNM, CLGN, PLAAT3, SHF, C2orf68, TMEM143, ATXN2L, EP400, SAMD11, PTGDR2, RCN3, GFPT2,
MAST3, BRD3, POM121, PARP16, RAD23A, ABCA2, PDE3B, KAT6B, DVL2, SAXO5, CCDC9, FAM174B, CDK11A, CREBBP, FAM167B, SLC26A1, SAP25, FBXO46, DERL3, NRROS, MED12, SLC29A3, FUZ, PCBP1, DNALI1,
DEAF1, SYPL2, EPOR, PDE4A, LOXL4, DAAM2, ZFPL1, BACC1, TMEM163, CPSF1, PSIP1, WBP2, MAML1, DNAJC14, COQ8B, PTPRCAP, MAP1S, TNFRSF1B, ABHD12, CIZ1, NPTX2, RASSF4, ULK4P1, TENT4A, TCEA2,
PLCL2, TMEM94, DIS3L, NPTXR, SMIM10, CLEC11A, ELK1, DDAH2, FES, LONRF3, UCP2, FBLN7, PNPLA2, DAGLA, KCNH4, GHRL, FGD5, ADAM22, NUP62, CPLX1, LRRC20, CASC3, FGF17, RSPH9, LOXL3,
CRIPT, KLHDC3, THTPA, GKAP1, SPATA13, SUSD2, PPM1D, NOTCH4, RADIL, PRR29, PPP1R3F, MYOZ1, BSN, TBXA2R, SLC49A3, FBRSL1, PI4KA, ST3GAL2, PCBP2, CSNK2B, GRAMD1B, TLCD4, TMEM170B, GSE1, BCOR,
PIANP, COCH, MAN1C1, SFSWAP, GRAMD1A, PCOLCE, AJM1, FOXO6, MEPCE, UBTF, IGFLR1, MAGED4, CRTC1, PIM3, GALK1, ARRDC1-AS1, F8A3, UNK, TNXB, HNRNPUL1, RFLNB, KHK, PROM1, URM1, NRTN,
NOP53, CKMT2, TP53INP2, POGLUT3, TCF7L2, PARD6A, MIDN, INPP5B, FBXL22, SOX18, EVL, WWP2, THAP11, JMJD8, MMP24, ANP32B, MAGED4B, RAVER1, SNX25, EMID1, RASSF2, LPIN2, PDE4B, RBBP4, SMCO4,
CCDC117, GNG2, UBB, ENO2, F8A2, LRRC24, ARRB1, DTX3, LRFN4, MNT, RFX1, C16orf86, FKBP10, DIPK1B, ZNF521, CACNA1H, PRR14, PTGDS, GOLM2, SEBOX, ZSWIM9, RBM10, PTPN23, FRG1BP, ELMO1,
HMGN2, CFP, PHC1, LONP1, NPR1, HFM1, SNED1, PLCE1, PACSIN1, RSPH10B, ZBTB46, SYT11, CIC, CNOT3, EEIG1, SAFB2, ABCD1, NT5M, STARD8, RBM33, CSGALNACT1, ZDHHC11, NCAPH2, RUSF1, TMEM8B,
PRR12, BMF, NOC4L, CAMK1, BRD9, CRMP1, KLHL26, NPRL3, NINJ1, TBL1X, COL24A1, PRRT1, ZNF280B, MARCHF3, ILDR2, SCAF4, FAAP100, SPATA9, PIDD1, CHCHD10, INO80E, NAA60, SYP, JAM2, PTOV1,
RBM38, RNF32-DT, SGF29, ZFP41, CHRM3, ITGA2B, ACE, STAT5A, NCOR2, IRF2BPL, TEKTIP1, RAD9A, KMT2E, GAS7, PKDCC, SART1, ELP5, SPATA25, DVL3, ZC3H3, SNTB1, KLF2, SMG6, PRRC2B, PIPOX,
UNKL, ZBTB12, TTC28, SARDH, CHERP, BBC3, EXOC6, THAP3, FN3K, COL6A3, WIPF1, MAGEF1, ZNF784, XPA, GPX7, PLEKHO1, MYPOP, CDKN1C, GNAZ, UBALD1, PHACTR4, NUP214, USP21, FOXP4, SIGIRR,
ANKS1B, PLIN4, HAPLN2, ZNF639, RNF220, DNM1, PIGT, KANSL3, GNG7, RAB33A, RPAIN, EPHX1, SIPA1, MIA3, ARHGAP9, ARMCX4, FICD, RAB11B, NUP210, WDTC1, ZNF213, SYNGR1, MAN2A2, ALKBH7, SLC25A23,
ZCCHC14, WFIKKN1, TBC1D17, MLLT1, CCDC97, SRRM2, SYVN1, CD302, NUDT8, KIF5C, ZNF414, TRPV2, KCNC3, SCNN1D, DENND4B, BRD1, LRRC45, RSBN1L, ADRA2A, CCDC106, ESAM, PMF1, TIE1, VTN, BAG6,
NUMA1, SSBP4, KCNJ11, KIF13B, SAMD10, ZNF620, HSD17B13, SLIT1, PHF12, GALM, DIDO1, DRAXIN, ZNF747, GAA, MDP1, PRX, PAXX, ZC3H18, MADD, ECSIT, CTHRC1, CCNK, SULT1A3, USF2, ASB16-AS1,
EXOC3, RBM14, IL17RB, GARRE1, SF3A2, FBRS, EIF4EBP2, GPS2, FSCN2, MACROD1, SKI, SMIM19, DHPS, APIP, CSF1, LMF1, GAREM2, VASH2, SCAND1, MMP11, ABCC6, FOXRED2, CTDNEP1, NHSL2, CHRNE,
ARHGAP6, HDAC6, UBXN1, SLC22A17, BCL2, CHST7, FBLN5, PRRC2A, METTL25B, HNRNPD, CASD1, SMAD6, MAMDC4, UNC13A, FAM222A, INSR, DENND1A, ADCY5, MAP3K15, AKAP12, GPR162, RAB3IL1, GPANK1, IFFO1, VASN,
TRAPPC14, PIAS4, KIF1A, FNDC5, FAAP20, ZNF76, CNPY3, SARM1, NINL, HCFC1R1, USP1, ANKRD53, H2AZ2, FBXL14, DET1, MED25, NOTUM, SCAP, KDM6B
